GOBP_PYRIMIDINE_CONTAINING_COMPOUND_METABOLIC_PROCESS
Mus musculus, MSigDB 2026.2.Mm, GO biological process

pyrimidine-containing compound metabolic process

Exact source: GO:0072527

Members (64):
Acp3, Ak3, Ak9, Aldh6a1, Cad, Cda, Cdadc1, Cdk1, Cmpk1, Cmpk2, Cps1, Ctps1, Ctps2, Dck, Dctd, Dctpp1, Dhodh, Dpyd, Dpys, Dtymk, Dut, Enpp3, Entpd4, Entpd5, Entpd6,
Entpd7, Fzr1, Mapk1, Mtor, Nme1, Nme2, Nme3, Nme4, Nme5, Nme6, Nme7, Nme9, Nt5c, Nt5c3, Nt5m, Rrm1, Rrm2, Shmt1, Slc19a2, Slc19a3, Slc25a19, Slc4a7, Stpg4, Tbpl1, Tet2,
Thtpa, Tk1, Tk2, Tpk1, Tymp, Tyms, Uck1, Uck2, Uckl1, Umps, Upb1, Upp1, Upp2, Uprt
